Organism: Homo sapiens
Source: ChEA3 tissue library, other lower GI
Content: genes co-expressed with the factor in samples of this tissue

Co-expressed genes (300):
ACTR2, CAPZA1, CDC50A, SDCBP, ETS1, DCK, YWHAZ, ARF6, LRRC70, PPP3R1, VPS26A, IPO7, SPCS3, SCOC, PURB, FMR1, RAD23B, RAB5A, CD200R1, BZW1, NDFIP1, RP11-488L18.4, FBXO11, DNAJC25-GNG10, RNF139,
FAM8A1, PPP4R3B, SYPL1, TMX3, CGGBP1, CYYR1, RANBP6, DDX6, SMIM13, PPP1CB, CDC42, TMED7, SLC25A46, HSPE1-MOB4, BBS10, UHMK1, PPTC7, ETV3, TMEM123, ZMPSTE24, CCNJ, G3BP2, MICU2, BNIP2, ZBTB6,
DDX3X, LYSMD3, TWF1, NXT2, KCTD9, SELENOF, YAP1, ZNF770, TRIM60P18, MIS12, CALM2, UBE2D3, UBE2E1, OSTCP1, HS2ST1, LIG4, SERP1, YWHAG, BMI1, HNRNPA3, ZXDB, CBFB, CLDN12, FOXD4L5, GOLT1B,
ZBTB33, ABCE1, TMED2, SAR1A, CEPT1, TTC14, ETNK1, TBC1D15, GABPA, TMED10, CDV3, ZDHHC17, ZNF878, CD46, PRKAA1, VN1R83P, PITPNB, PCMTD2, RRM2B, UBE2D1, MARCHF5, STXBP3, GAPT, EVI2B, HNRNPK,
TOMM70, P2RY13, OTUD1, RP2, UBE2K, UBA5, SRSF1, ZBTB26, GTF2A1, ARPP19, INSIG2, RP11-562I5.1, ORMDL1, MTND6P21, RP11-603J24.9, GOLGA8J, RP11-458F8.1, RAB10, RAP2A, RIMOC1, WDR26, CDC7, CNOT6, SMIM17, TSLIG3B,
DPP8, RP11-397J20.1, CDKN1B, PAX6, PTPN11, PNRC2, FBXL3, RP4-800G7.3, DENR, GPR34, RABGGTB, RP11-562I5.2, IKZF5, SLC22A15, MFSD1, VAMP7, PPP3CB, AZIN1, RP3-468K18.6, QKI, ARL1, TMX1, FASTKD3, PPP6C, HNRNPH3,
RGS18, VAMP4, RNF11, DYNC1LI2, AGPS, RP11-258C19.4, PIGK, GPR174, IGIP, RNF146, FAR1, UBA3, PRKAR1A, UFM1, AGL, ATAD1, DCUN1D4, RB1, SEL1L, NRAS, RP11-242D8.2, RP11-724O16.1, PAIP1, LEMD3, USP12,
CLDND1, RP11-110I1.5, PRDM10, AC069282.6, NAA30, GDI2, SGPP1, TMEM263, UBQLN1, RP11-30L15.4, SOCS4, COPS2, ZRANB2, SRP9, C2CD5, CPOX, CTD-2561J22.2, TRMT1L, RAB12, BMS1P16, AC008746.5, RCHY1, YOD1, SLC19A2, MANEA,
GXYLT1, MTND5P1, FOXN2, RAP1B, SLC35A1, CREBL2, DNAJB4, RP11-1365D11.1, RP11-463D19.2, CREBZF, BIRC2, CPNE3, PCNP, ATP6AP2, STAM2, ZNF449, CUL2, RP11-255H23.5, TMEM167A, TRAPPC13, TBK1, RP11-728K20.1, SLC25A36, YES1, FGFR1OP2,
ARL15, RAB14, KLRF1, POLI, FAM76B, C6orf120, ABHD13, CLK1, P2RY10, CATSPERE, RP11-326C3.16, SYNCRIP, ADSS2, EIF1AX, YWHAZP4, FPGT, PAIP1P1, NAA50, CCR5, AP1S2, AC087350.1, MYCT1, TRUB1, CARNMT1, CNEP1R1,
ADAM10, CTD-2623N2.3, FAM199X, ELMOD2, SRSF10, TRAM1, SMARCA5, FAM20B, EDEM3, OSBPL11, EXOC8, CD164, RANP4, ITM2B, PTBP3, SLC25A40, CERT1, IMPACT, MOB1B, SEC63, PRPF39, INTS2, MAP3K2, ZNF25, RAB1A,
RP11-611L7.2, CMPK1, CLIC4, BPNT2, MYSM1, ZNF92, C5orf15, C2orf66, ZHX1, SERINC1, CMAHP, PDCD6IP, NUFIP2, ARMCX3, CTD-2062F14.2, ANKRD13C, GOLGA8CP, MSTN, ELOCP19, VN1R81P, LANCL1, MIER1, IMPG1, DSCC1, PTGES3

Transcription factor: HHEX (hematopoietically expressed homeobox)
